# en (engrailed) (part 2 of 2)

Organism: Drosophila melanogaster
Source: GTRD 18.06
Method: at least one ChIP-seq meta-cluster of the factor in the promoter, -1000 to +100 bp from the transcription start site

Bound genes, continued:
lncRNA:CR34335, Ptip, NKAIN, CG2225, CG42361, CG31676, eIF2A, CG32812, asRNA:CR43467, lncRNA:CR44904, Usp32, Cad86C, snoRNA:Me28S-U2134b, CG15528, adp, lncRNA:CR44441, CG44094, CG33272, Rac2, CG42676, CG2852, ATPsynC, RpL17, CkIIbeta, Sec71,
drongo, ClpP, lncRNA:CR44918, CG10628, CG4658, HmgZ, slv, phtf, RIC-3, lncRNA:CR44331, CG3309, CG3919, Spn, Mrp4, RpS27, CG2811, tRNA:Gly-GCC-1-1, hfp, Glut4EF, dib, Set, CG10939, SppL, Ptp99A, Pp2A-29B,
mir-9378, Mtr4, Nipped-B, CCT5, ssp2, e(y)3, CG12375, CG13631, Su(z)2, vsg, Rop, Mef2, CG4984, zormin, CG6424, kmr, CG5853, apt, lncRNA:CR45642, E2f1, CG34164, CG11825, RpL32, COX6B, CG6847,
CG1637, PGRP-LE, stx, Agpat1, CG7457, arr, shn, twin, Pex1, CG4259, Cyp9f3, lncRNA:CR45595, p24-1, CG7518, Flo2, px, moody, hpo, ScpX, CycE, FBgn0036998, ohgt, IPIP, CG18547, tyf,
CG15822, meigo, FBgn0034496, CG33635, CG31869, rept, CG32573, GCC185, PolI, CG11398, Fbw5, CG3634, SkpB, Wee1, Grp170, TTLL4B, dpp, Srp19, Rev1, Obp47b, CG30122, FBgn0052226, CG11353, CG42675, lncRNA:CR43907,
REG, FBgn0037010, kermit, me31B, CG2076, eIF4B, ImpE1, CG33155, CG9782, RpS10a, Rab8, CG8001, pwn, CG1628, ND-MWFE, ND-19, Arpc5, alt, CG8461, RhoU, CG12848, CG13531, pre-mod(mdg4)-O, CG11741, lncRNA:CR43724,
CG12075, CG3294, CG9737, row, CG13398, nac, CG5292, CG42673, CG8673, her, Drp1, P5CDh1, CG9945, ci, Art4, MED10, Osi8, Dic1, CG13272, Setd3, tRNA:Tyr-GTA-1-9, Debcl, Megf8, nonC, Gli,
CG7044, tej, CG7791, fkh, mtSSB, Cln7, Sirt7, sut1, lncRNA:CR44415, CG42813, Np, CG7272, vn, CG31717, Tango2, tRNA:Glu-TTC-1-6, zfh2, AdipoR, CG5116, YME1L, CG5004, ball, ap, CG34038, Slh,
lilli, Npl4, MFS17, Diap2, lncRNA:CR45465, CG6023, CG13016, CG11089, lncRNA:CR44986, bark, CG5757, Sox21b, lncRNA:CR46336, spi, unk, jim, Adck1, lncRNA:CR45754, Mettl3, ATPsynD, CG17778, CG9747, CG5439, CG3735, Atf3,
Prx2, Cdc6, bol, CG8176, Dpm3, FBgn0261381, CG7632, Reps, CG42556, CG10431, Galk, mri, flr, yem, Ugt302K1, MED17, Atox1, CG32107, Nup98-96, Pka-C1, lost, Sumo, ec, Arl5, lncRNA:CR42651,
Nipsnap, lace, gbb, CR43096, CG4565, slim, CG1703, CG14194, asRNA:CR45132, Psc, tRNA:Gly-GCC-1-7, Rpn10, cad, Marc, CHMP2B, snoRNA:Psi18S-1086, wapl, CG8531, CG43954, Br140, kirre, lncRNA:CR44718, CG5846, tRNA:Pro-TGG-1-5, mir-966,
Caf1-105, CG10466, Ntl, CASK, ND-15, snoRNA:Psi28S-2622, CG11263, how, nonA-l, CG4496, emb, lncRNA:CR43950, CG11975, pre-mod(mdg4)-AA, mys, Hsc70-5, CG34290, snama, milt, Ugt36D1, tud, pyd, Usp2, aurA, CG1910,
Cad74A, GATAd, CG15514, mIF2, Orc5, tRNA:Ser-TGA-1-1, CG9288, Paris, Boot, Rab5, asRNA:CR43609, snoRNA:Me28S-A982a, Sgt1, B-H1, emc, crok, mir-4974, Scgbeta, Ets98B, Fitm, lncRNA:CR44539, Abl, CG3437, FBgn0027885, Nf1,
CG3224, tRNA:Ser-CGA-1-1, mRpL21, Ubi-p63E, mtm, c(3)G, ftz-f1, EndoGI, Svip, mt:Cyt-b, nrv2, NaPi-III, CG46314, CG9667, CG17839, CG14036, sob, mamo, pre-mod(mdg4)-L, fok, lncRNA:CR44440, Or9a, CG11858, Amun, HP5,
scf, Fatp3, RpL27, Vha26, stv, CG12236, Syx13, Wsck, eg, mei-P26, galectin, Antp, Tasp1, Elp1, FBgn0033356, CG13689, mir-9384, SoxN, Nubpl, lncRNA:CR45899, Traf4, lobo, tfc, CtsL4, CG5510,
CG13045, RpS11, pho, trc, salr, cindr, CG2790, CG11504, egg, CG42307, JTBR, nord, cysu, MED27, lncRNA:CR46036, Nmdmc, CG46319, mthl3, bel, cav, wmd, Vha100-2, Lnpk, lncRNA:CR44299, dbr,
Ada2a, P5cr-2, orion, CG11127, Unc50, LTV1, CG8192, CG34193, Brd7-9, CG12290, CG16903, ss, RpL22, Orai, Mvk, Fer1HCH, CG33217, CG10465, Nup93-2, mldr, Mccc1, Syx7, oaf, Set8, mRpS16,
CG8671, CG5953, asRNA:CR43470, btsz, brk, Eip74EF, GstS1, hdly, CG15914, RpL8, Tm1, FBgn0086080, mbc, bi, PolrMT, Mkp, asRNA:CR44370, lncRNA:CR45433, Clp, eyg, CG17121, CG5149, Mlc-c, sgg, CG10286,
CG6701, MCTS1, osi, tal-3A, Snx1, KrT95D, CG2991, RpS18, tRNA:Gln-TTG-1-3, Zip89B, Vha68-2, Lk6, CG5877, didum, MrgBP, asRNA:CR43481, unpg, Pop2, H, Mkp3, CG7650, Nubp2, so, Start1, Galphaq,
RpL6, CG10948, CG1632, FBgn0265191, ytr, CG31743, POSH, CG33095, ReepA, Sply, Tango5, Ttc19, lawc, Dhdds, CG4174, CG32301, snoRNA:Me18S-A469, CG46339, lncRNA:CR43626, CG1907, CG2875, Dtwd2, msk, CG4970, CG5390,
tRNA:Leu-CAG-1-6, RpL7-like, Naa35, NaCP60E, mir-954, CG42260, Adat1, CG8726, CG43295, lncRNA:CR44146, asRNA:CR45479, CG10764, ND-39, BEAF-32, CG14186, snRNA:U5:35D, snoRNA:U3:54Aa, par-1, CG32512, CG18549, aos, CG14860, Regnase-1, step, Tie,
CG10332, SMSr, Axs, lncRNA:CR43969, tRNA:Thr-CGT-1-3, FBgn0026370, CG34132, Uba2, lncRNA:CR45054, lap, CG12219, CG10254, FeCH, Dhpr, insc, bs, Cnx99A, CG43192, lola, Tim17b1, CG7369, CG10237, rgr, jing, CG8389,
stan, Cdk4, asRNA:CR43833, CG5355, Aef1, CG32095, fy, chrb, Galphai, vret, SmD3, CG4610, Mur2B, CG5535, CG12991, lncRNA:CR44966, CG15362, CG4679, Hmt4-20, CG42788, tRNA:iMet-CAT-1-1, CG17002, CG10011, Rlb1, dpa,
nwk, CG5290, Mbs, ogre, Arc2, Brd8, gzl, a, ATPsynF, lncRNA:CR45906, CG3918, Fign, lncRNA:CR44556, Mms19, Zwilch, Slmap, lncRNA:CR45662, Spag1, Actn3, CG8043, Acbp1, Hat1, CG31688, GILT1, Syn2,
CG6398, CG5273, Fili, Srg3, RpL36A, lncRNA:CR43651, bero, Tbce, CG1142, mRpS29, Mic26-27, Nrg, CHOp24, Axn, sim, D, wbl, CG43058, CG14085, Awh, CG9095, asRNA:CR31845, CG12123, CDK2AP1, FBgn0029082,
chb, Hers, spg, snoRNA:hts-a, Vav, CG34299, amx, sowah, hay, CG3726, CG3281, Atpalpha, mRpL47, Vps39, Pdhb, Fkbp59, mth, lncRNA:CR44444, vimar, tapas, mRpS14, Shc, dally, CLIP-190, Srp54k,
CG18418, Paf-AHalpha, PTPMT1, smg, CG9147, Wdr92, corn, CG42327, MFS10, ato, CG6287, mdu, pnr, form3, Jhbp4, CG3638, RpL7A, CG12299, Dap160, Oseg2, Hml, Hs6st, Ak2, CG8420, asRNA:CR45969,
CG9921, Mcr, CG5715, Hsp68, NSD, tRNA:Arg-CCT-1-3, lncRNA:CR44867, CG42724, lncRNA:CR43717, Rab3GAP1, AspRS, Rpt4, HP1c, tx, CAH3, Ubc10, CG17597, Adk2, mfrn, beat-IIIc, Ufl1, Hipk, Coq4, Ravus, CG31729,
CG32485, CG31776, Btnd, CG33096, Nup75, asRNA:CR45612, CG10417, CG8814, mei-S332, nxf4, Dg, eIF1A, lncRNA:marge, spirit, EcR, toe, Kmn2, lncRNA:CR44721, FBgn0086047, CG31957, CG8908, CG11123, TTLL4A, Hacd2, Alg3,
CG43980, DUBAI, btz, snoRNA:Me18S-C1096, Gmd, Tes, UGP, CG7849, CG4622, Invadolysin, lncRNA:CR44489, moi, Fkbp39, CG1750, CG11791, CG31710, capt, Usf, CG6983, Thor, RpS15, kra, CG7130, CCT3, CG11999,
Nf-YC, mnb, CG3631, SecS, Gapdh2, tRNA:Ser-AGA-2-4, CG31998, stl, GlcAT-S, CG11679, slmo, CG1275, CG15715, Men, Atg5, CG10738, wgn, nst, Jwa, Ets97D, C1GalTA, Su(var)2-10, rau, lva, CG11178,
CG7728, CG30020, lncRNA:CR44764, Afg3l2, CG6329, Cbs, tho2, CG13609, asRNA:CR44224, Larp4B, en, syd, lncRNA:CR45639, bsd, E(spl)m2-BFM, okr, Lmx1a, Fak, lncRNA:CR46090, VhaPPA1-1, CG45544, ck, rush, CG3880, gem,
ro, C3G, CG3386, Btk, lncRNA:CR45568, MEP-1, eIF4G2, MED26, AQP, CG44838, CG44774, Scm, Pkc98E, DhpD, CG6325, lncRNA:CR45717, CG7896, Tim23, Tbcd, Tob, Trf4-1, CG44569, Gmppb, pre-mod(mdg4)-J, snoRNA:Me18S-A425,
par-6, CG32147, IntS14, CG11309, sesB, roq, CG6550, lncRNA:CR44773, Hacl, CG4596, dachs, CG42709, CG8861, Tl, CG7611, CG2698, Usp1, CG31559, nanos, CG11723, mh, bou, Rheb, snoRNA:Psi28S-2949, Appl,
dve, sqd, org-1, CG42268, Teh1, CG9752, CG7382, CG3500, tzn, pan, snoRNA:Me18S-G1620, Fur1, CG8388, CG46244, RpS16, tRNA:Val-CAC-2-6, CG42536, lncRNA:CR46257, Sirt2, Gbs-70E, MED9, lncRNA:CR44127, pre-mod(mdg4)-I, spen, toc,
lncRNA:CR43126, CG18809, bowl, CG4806, Dok, Sema5c, Stt3B, vri, Agpat2, CG11755, dre4, Nlg3, glo, CG3842, lncRNA:CR45531, tRNA:Tyr-GTA-1-6, CG10600, snoRNA:Psi18S-920, fl(2)d, CG15743, CG3740, CG8188, CG10089, CG9875, CG45085,
TTLL5, FBgn0028993, thr, kni, CG30015, CG4502, lncRNA:CR43280, CG8441, Gprk1, twit, CG5828, CG40045, Hcf, asRNA:CR45134, asRNA:CR44982, snu, Cals, CG14130, CG3698, sol, pre-mod(mdg4)-B, Fmr1, mRpL23, Pino, lncRNA:CR44978,
Buffy, lncRNA:CR43337, Timp, yellow-f2, l(1)G0289, Qsox2, CG14435, Meics, CG4592, yki, rad50, CG31125, CG10435, pdm3, CG8230, peb, Mfe2, Ranbp21, l(1)G0469, Klp10A, Ciz1, pds5, snoRNA:Psi18S-1347a, CG31038, CG4829,
Scsalpha1, Mtpalpha, asRNA:CR43957, Cypl, Polr1F, SdhC, CG1998, CG18766, Mul1, Spt5, nod, Dpit47, mir-4949, IleRS, MCPH1, CG34253, Mtap, vg, fs(1)N, Src42A, nvy, lncRNA:CR43900, tRNA:Glu-TTC-1-4, Alg9, CG9328,
CG4318, CG34133, lncRNA:CR44933, Spt7, Afti, CG43062, Dys, CDase, Hel89B, CG43867, Asator, aop, knrl, CG12343, Pop4, Myc, nyo, Cyp18a1, tRNA:Ala-CGC-1-2, Ero1L, FBgn0004364, CG32313, CG12268, gukh, ND-75,
cana, Tsp42Ea, ssx, Rpp20, Zip99C, swa, Epg5, RalGPS, lncRNA:CR43765, ATPsynB, Patsas, RpL24, Gem3, kune, mthl10, lncRNA:CR45400, Roe1, Rae1, U3-55K, lncRNA:CR44999, Atat, CG16865, CG11768, eIF3b, Prosalpha7,
CG13380, Pdp1, CG34135, hng3, pnt, subdued, Sxl, CG7920, CG8405, Prip, Dsor1, alphaCOP, Cubn2, Pldn, CG10973, CG30114, RIOK1, Lrrk, RpL13A, mir-3643, alphaSnap, CG13676, bcd, ko, Cht2,
Pif1, cyst, CG12017, Drgx, mtgo, Nipped-A, CG33465, Desat1, Tsp42Ed, ttm50, sr, dome, Dhod, Wnt5, sky, dikar, CG3552, CG12321, ras, ric8a, Rhau, CG7720, Non2, AGO1, CG15404,
E(spl)mdelta-HLH, Hsp110, lncRNA:CR45215, CG3618, CG6163, Mad, lncRNA:CR44149, CG46310, corto, tko, lncRNA:CR44810, CG41099, CG8642, slp2, bves, Pdk1, fab1, shi, CG9044, nAChRbeta3, Naa20A, RFeSP, CG32452, Liprin-alpha, Alg1,
grh, fsd, tara, Pbp95, Argk2, EloB, Mpc1, whd, CG43131, prg, mir-4957, spri, lgs, CG43658, CG7881, Mcm5, vig, foxo, CG12546, atilla, yrt, Rpp14a, snoRNA:Me18S-C1968, Pp1alpha-96A, wnd,
Cad96Ca, Secp43, ZnT41F, CG11779, SPoCk, Cmpk, Vamp7, kel, Oatp30B, CG17672, RpL23, CG13096, CG16736, asRNA:bsAS, CG5500, ab, lncRNA:CR45616, ncd, gsb, grsm, XNP, Ttc7, CG14965, enok, Ugt302C1,
CG10731, tRNA:Ser-TGA-2-1, Polr3H, Ptp52F, Dronc, CG3894, rod, htl, CG14100, CG4607, Delta, lncRNA:CR45165, Reck, Tpc1, tRNA:Lys-CTT-1-5, Pgk, VhaSFD, CG3358, I-2, CG43739, CG5861, pcs, mbf1, Ide, HUWE1,
hppy, CG32409, Cam, lncRNA:CR32582, asRNA:CR44989, Mco4, cdm, Shrm, CG34417, puc, CG5989, mir-303, CG5823, MFS18, CG2147, CG43861, Ncc69, akirin, CG1671, RhoGAPp190, FBgn0036660, ash2, CG10581, dmrt93B, Orcokinin,
eIF5B, CG11777, CG42524, CG17327, asRNA:CR44512, snoRNA:Or-CD11b, lncRNA:CR45457, mRpL1, asRNA:CR43469, r, bic, tRNA:Val-CAC-1-1, CG31798, siz, Mdh2, CG6805, CG1227, CG34033, RpL27A, beta-PheRS, eas, TAF1B, GstO3, Epac, NetB,
Atet, cer, Socs16D, Neb-cGP, tRNA:His-GTG-1-3, CG6443, drosha, E5, Kdm3, pyr, ND-13A, lncRNA:CR44522, Reg-5, trio, Alh, ago, LpR1, lncRNA:CR45183, CG34221, ara, Shmt, FBgn0058178, CG9312, IntS8, CG3529,
CG8547, tRNA:Trp-CCA-2-6, CG12206, lncRNA:CR45229, Sps2, lncRNA:CR45248, snoRNA:Psi28S-3342, caps, Rad23, CG42272, Nedd4, Cyp9c1, Capr, dx, rhea, lncRNA:CR45559, CG2924, CG2887, tai, CG42306, Psa, tRNA:Thr-AGT-1-7, CG17721, Jheh1, lncRNA:CR45265,
Task7, Scamp, Gp93, pain, Cap-G, Ehbp1, Top1, CR18217, spn-A, RpL28, CG14253, pic, CG6583, lncRNA:CR44605, CG5056, CG32061, arm, CG31650, Polr1E, CtsL1, CG9338, SKIP, mRpS7, Socs36E, CG7655,
Fbxo42, PMCA, CG32066, Pepck1, sxc, Rab2, squ, CG9004, Mtch, fand, Magi, gol, Ih, His3.3B, snoRNA:Psi28S-2626, FBgn0053199, Ubc6, THADA, CG3368, tRNA:Tyr-GTA-1-5, Brca2, Enoph, CG7824, Galt, DAAM,
solo, VhaAC45, Aprt, Nmda1, Ubx, Pym, Crtc, tgo, CG5555, dpn, vas, Rabex-5, Rpn1, Abcd1, lncRNA:CR44506, Corin, SkpA, Sras, Irc, STUB1, upd3, U2A, MtnA, CG3587, pippin,
eEF1gamma, CG43191, CG6191, DIP-epsilon, Setx, lncRNA:CR44831, CG42553, Oatp74D, lncRNA:CR46095, CG42512, lncRNA:CR44945, prd1, Srp68, PKD, Frl, lncRNA:CR44679, CG33981, NiPp1, Mat89Ba, CG13982, Zfrp8, CG7227, CG15356, RpL9, cl,
MP1, CG9577, Not1, Stt3A, elB, Cand1, Dis3, lncRNA:CR44974, CG14301, Tep4, CG10809, EndoA, CG12194, grn, r2d2, Eip63E, mir-4962, Pal1, Rad51D, JIL-1, NHP2, Lipt1, snoRNA:Psi28S-2442a, Pka-R1, CG8243,
CG1607, ctrip, CG11737, CG42613, E(spl)malpha-BFM, CG1440, Galphao, CG41128, Mgat3, Mps1, Mks1, Serinc, CG30156, lncRNA:CR44985, SAK, lncRNA:CR45939, Arp3, mRpL35, CG43293, CG9813, Spc25, Eno, CG5913, Sbf, sens-2,
Efa6, CG1416, TfIIS, trol, RpLP0, CG5758, Hr3, CG14244, nan, snoRNA:Or-aca5, fbp, FBgn0265193, snz, eIF3a, Mdh1, CG40228, clu, Gapvd1, Apc, tmod, lncRNA:CR44917, RpL37A, Son, CG4860, CdGAPr,
Hayan, Roc1a, Chc, Chrac-16, snoRNA:U49:66Da, eIF3k, Tgs1, Mat1, FBgn0015393, Ing3, RYBP, PDCD-5, CG11905, Nup154, Tmem214, lute, tRNA:Lys-CTT-1-11, Pfas, Vps33B, snoRNA:Or-CD11c, asRNA:CR46070, GEFmeso, CG14764, daed, kn,
psq, RhoGAP18B, CG42240, Mrm2, CG42238, c12.2, kz, CG4115, obst-A, Hex-A, dgt1, ATP7, Npc2a, Gpat4, Rat1, Su(dx), Fbxl7, Rbbp5, CG3829, CG12010, Blimp-1, CG8668, kay, Fib, RpL12,
Obp83g, CG4294, Alp12, CG13050, eIF3f1, CG4949, His2Av, CG6418, CG3558, alpha-Spec, CG10171, FBgn0267912, Dcp-1, bbc, CR43142, CG5946, CG15561, Piezo, S, snoRNA:Dek-a, Sdb, COX5A, Ns2, Lamtor1, Dfd,
Taf6, Sarm, Rok, dop, pst, Nup93-1, Tpst, Sulf1, PAN2, CG4896, Fibp, Akt, asRNA:CR46107, CG9302, mthl5, tup, CG12863, Ltn1, spir, sqh, CG8569, CycY, CHKov1, Uhg5, TTLL12,
CG5787, CG11141, CG34126, yin, ey, CG14645, Mocs1, Sema1a, Prosbeta5, CG43333, tRNA:Tyr-GTA-1-7, kri, AnxB9, tsr, sns, mask, Atg18a, CG17544, CG17328, Cont, lncRNA:CR33963, CG7255, CG43102, BTBD9, ND-49,
g, dlt, disco-r, prage, dlp, Cftr, Pop1, Spn42Da, Gs2, RagC-D, LanA, Spase25, CG6310, lncRNA:CR44784, tRNA:Asp-GTC-1-9, shtd, CG3009, tw, tRNA:Ala-AGC-2-11, CG3337, ct, Bap55, CG11438, lncRNA:CR44855, ms(3)K81,
Pvr, CG2211, tRNA:Ile-AAT-1-5, vari, acs, Haspin, bru2, RanBP3, CG2321, dimm, CG7739, lncRNA:CR44334, dnr1, Dysb, Dhc64C, CG9346, CG33695, tRNA:His-GTG-1-4, ACOX1, Ada2b, thoc7, Tom7, bocks, CG10565, lncRNA:CR45609,
pix, kcc, esc, Rubicon, E(Pc), Su(P), Strip, CG14207, obst-B, CG5180, lncRNA:CR42646, ome, nudE, gcl, Cyp310a1, a6, FBgn0031842, Toll-7, CG4360, CG12617, smp-30, lncRNA:CR31044, Dhx15, Tina-1, FBgn0263755,
CG42747, l(2)k05819, snRNA:U6:96Ac, asrij, tbrd-3, Nup37, CG3407, PIG-Wb, l(3)mbn, ThrRS, CG9932, lncRNA:CR44589, noc, mrva, CG15098, Bem46, car, Ufd1, Nadk1a, sax, Wdr62, CG15891, GstZ1, zpg, asRNA:CR45912,
CG14502, tRNA:Glu-CTC-2-2, CG7166, AP-2sigma, asRNA:CR43889, CG4101, RpL10, Spn88Ea, lncRNA:CR45201, CG6168, CG8500, CG33325, CG11899, ced-6, CG13784, Hsp83, ph-d, CG8372, FBgn0038035, Mical, DPCoAC, snoRNA:Or-CD11a, slmb, Usp30, CG32161,
CG31510, RNASEK, CG12112, GstZ2, rpr, Nt5a, CG7707, CG7483, lncRNA:CR44363, asRNA:CR45891, CG14646, CG42371, numb, tRNA:Thr-TGT-2-3, FBgn0027341, Aatf, hrm, RpS14a, asRNA:CR44990, plum, FBgn0266452, Creld, CG31928, CG14762, Cph,
Orc4, rdgB, CG14968, Hsp67Ba, CG3961, ClC-c, CG31176, snoRNA:Me28S-G3253, CG14971, tRNA:Ile-AAT-1-3, Tti1, otk2, pygo, CG3847, CG42502, CG8303, CG12935, CG3548, Wnt2, Eip93F, Pli, MED30, MFS16, CG31810, Gapdh1,
Sgf29, CG30440, Sec61gamma, CG6962, Naa30A, Gasp, CG10516, CG9784, tefu, CG12811, chas, tex, Arpc1, CG13018, snRNP-U1-C, ND-B8, Nmdar1, Cdk7, mago, wor, CG6791, CkIalpha, mim, CG14610, EndoB,
CG44194, Ae2, CG6126, Cad96Cb, eIF1, Irk3, Droj2, CG8180, lncRNA:CR46085, CG7523, cora, tRNA:Gln-TTG-1-2, RNaseP:RNA, Tpr2, CalpA, Odj, CG42837, PH4alphaMP, PDZ-GEF, dor, mdy, CG13921, ND-18, CG14767, Mst36Fa,
tld, CBP, gudu, CtsF, CG5131, CG42271, tRNA:Ser-GCT-2-4, in, Top2, Zcchc7, CG18749, cag, CG9281, lncRNA:CR32111, papi, Dhit, CG43844, fj, bdwf, CG33298, Trf2, Mybbp1A, Cyt-c-p, Nop10, CG8818,
CG12325, Cdc37, CG8929, S6k, FBgn0265189, CG31368, jp, lncRNA:CR46098, SMC2, Nop56, sei, Kcmf1, rgn, CG31457, Sgt, glec, Arf6, RPA1, Alas, sima, CG9304, simj, nsl1, pre-mod(mdg4)-G, CG13082,
CG6707, Usp15-31, Sys1, CG13751, Tbp, lft, Snx16, dac, CG5335, CG30466, Tsp96F, fs(1)h, sc, Dyrk2, Smyd5, CG4627, blw, bin3, c11.1, CG31815, Nrt, Polr2M, CG5214, l(3)04053, Egfrap,
Sara, Dlish, Calr, Pi3K68D, ttk, dmGlut, CG8740, Sbds, Mctp, RpS25, CG13501, CG8360, lncRNA:CR45997, snoRNA:Me28S-U2134a, magu, lncRNA:CR44713, mt:ND4L, CG8788, Acsl, CG16787, slou, asRNA:CR46104, CG6055, FBgn0014002, CG14830,
SNF4Agamma, Art3, Fuca, Task6, Rsph1, CG16721, CG15771, CG11030, PI31, rb, alien, dock, Tsp, unc-4, sdt, mspo, Gycalpha99B, Blos3, CG5973, CG42535, CG43051, CG12093, CG13766, Roc2, CG11109,
Sqor, CG9135, Actn, asRNA:CR43257, GCS2beta, sas, CR45716, CycH, Rox8, RASSF8, Cks85A, chif, Mgat2, mRpL43, Ttd14, brwl, Trpgamma, CG34396, mir-4918, CIA30, CG34348, tinc, Rgl, flw, CG11360,
E(spl)m7-HLH, CG6574, grnd, RpL7, asRNA:CR44367, shv, Ibf1, CG5902, E(spl)mbeta-HLH, snoRNA:M, mir-994, spn-B, tRNA:Phe-GAA-1-5, CG5742, CG2162, Vsx1, CG12783, unc-5, CG13806, lncRNA:CR44759, kek1, snRNA:U2:34ABb, Sfxn2, CG3909, Gyf,
Ube4B, beat-Ia, Hus1-like, Dlc90F, Pde8, snoRNA:U14:30Eb, Pez, lbe, lncRNA:CR43882, CG6693, Pex13, CG32590, lncRNA:CR44562, CG17786, lncRNA:CR44742, CG14257, G9a, CG9175, Ald1, mir-4955, MED21, Su(var)3-3, cg, Spt, Zmynd8,
XRCC1, mRpL11, lncRNA:CR43642, aph-1, Eglp4, CG31637, eEF1delta, CG11147, lncRNA:CR45217, lncRNA:CR44209, Plp, CG4598, CG5276, Mob2, CG4629, Patr-1, tRNA:iMet-CAT-1-5, Hsc70-4, colt, PPP4R2r, lncRNA:CR45650, Sgsh, CG8414, Pi3K21B, uzip,
tRNA:Thr-AGT-1-4, lncRNA:CR43912, peng, GramD1B, eya, Mcm2, Cda4, CG14995, CG11617, CG6656, Fdh, Cerk, Sod2, asRNA:CR44019, CG17490, CG7326, asRNA:CR45028, Ubc7, FER, FBgn0266526, snf, CG7914, lncRNA:let7C, Ube3a, mbl,
Akap200, Bx, hb, Mvd, mRpL32, Eaf6, CG8675, Apt1, snoRNA:Psi28S-1175a, frj, trbd, Hrs, CG7900, SH3PX1, cv-2, TBC1D23, CG17129, Hsp70Ba, dpr20, mge, CG7702, Rnf11, daw, Pits, lncRNA:CR44619,
alpha-Man-IIb, mir-995, laf, Lcp9, Tnks, nub, Osbp, lmgB, CG3862, CG12395, Spps, bam, CG9003, asRNA:CR44095, side-III, mt:tRNA:Tyr-GTA, nrv1, scny, Syx5, Ptp61F, Uba5, mus301, Cpr, Arc1, fru,
Pten, HPS1, lncRNA:CR34006, TrpRS, CG14478, rdx, su(w[a]), Pura, Nost, 4E-T, e(r), mir-305, Wbp2, Jarid2, l(2)k09913, CG17211, Doa, CG7601, CG32694, osp, Dlic, INPP5E, mey, Caf1-55, pcm,
CG2224, Plap, Nmt, lncRNA:CR44068, MFS3, Mcm7, nw, RpL34b, RpS2, MESR6, mxt, klar, Syt1, Usp12-46, uif, Ggamma30A, Rpe, CG10512, lncRNA:CR43899, Con, dos, CG43389, cpo, CG42340, Hyccin,
Taldo, CG46311, CG31643, mir-34, wb, lncRNA:CR43256, Ubqn, snRNA:U4:39B, rho-7, ASPP, CG4199, Smg5, CG2246, Usp14, Msp300, Nuak, lncRNA:CR45169, CG6178, tRNA:Asp-GTC-1-4, mEFTs, CG3823, HIPP1, danr, hpRNA:CR18854, CG12384,
porin, Remo, Esyt2, CG14778, CG4927, CG6321, Kr, l(1)10Bb, Rbcn-3A, PlexB, crp, CG6282, mRpL4, Sec24CD, mir-8, CG9171, CG31121, CG32767, Itpr, pico, trn, CG2930, CG10333, rho, CG8135,
phyl, hbn, CG9812, ACC, lncRNA:CR44763, haf, lncRNA:CR44016, RhoGAP92B, E(spl)m3-HLH, Tsr1, lncRNA:CR44635, eIF3d1, Nemp, CG2906, RpL3, MTPAP, Rtf1, CG34140, CG8927, Vps28, Sirt4, polo, CG9902, ihog, RpS9,
spn-F, CG43394, foi, PAN3, GlyRS, Nelf-E, Nufip, wun2, tRNA:Ala-AGC-2-3, tRNA:Ser-GCT-1-1, Rcc1, lncRNA:CR44667, CG42360, Camp, Meltrin, Adsl, Npc1a, CG8925, dpr18, snoRNA:Me18S-C419, Kat60, Hmgcr, ena, Charon, Pp2C1,
lncRNA:CR45196, bigmax, CG2993, gek, Edc3, CG33474, alpha-Man-IIa, plu, smash, Oseg1, Nacalpha, Mur89F, MYPT-75D, CG43386, FBgn0039959, CG5087, CG11885, smo, O-fut2, Tsp42Ee, Khc-73, Polr1B, KP78a, Alg-2, BBS1,
dmpd, lncRNA:CR43258, CHES-1-like, lncRNA:CR45617, E2f2, HisCl1, Pngl, mahj, anne, pros, Arms, CG30323, rho-6, tank, tRNA:Trp-CCA-2-5, tRNA:Cys-GCA-1-3, CG12713, CG9380, Tgi, CG13484, osy, RpL5, rtv, Git, heph
